Organism: Homo sapiens
Source: Harmonizome dataset HMDB Metabolites of Enzymes
Set type: metabolite
Association: protein-metabolite associations by manual literature curation
Measurement: association by literature curation

Genes (34):
MOGAT2, MOGAT1, LIPF, LIPA, CES1, CPT1A, P4HB, SLC27A1, MGLL, LIPG, APOC3, MOGAT3, APOE, APOA5, LIPC, PNPLA4, PNLIPRP1, DGAT2, CPT2, CPT1B, PNPLA3, MTTP, DGAT1, LPL, APOA4,
CETP, LIPE, CD36, PNLIPRP2, PNLIP, PLB1, CEL, APOB, APOA1

Set: TG(20:0/18:3(9Z,12Z,15Z)/18:4(6Z,9Z,12Z,15Z))
Link: http://www.hmdb.ca/metabolites/HMDB46095
